# GOBP_REGULATION_OF_NEUROTRANSMITTER_RECEPTOR_ACTIVITY

Organism: Homo sapiens
Source: MSigDB 2026.2.Hs, GO biological process

regulation of neurotransmitter receptor activity

Members (20):
CNIH3, PRRT1, SLURP2, CRHBP, CACNG7, CACNG8, MINK1, CACNG3, LYNX1, CACNG2, PSCA, CACNG4, DAPK1, ADAM22, CRH, OPRM1, CACNG5, CNIH2, PATE4, LGI1

Exact source: GO:0099601
